Curated Gene Ontology annotations of one organism
Evidence codes: EXP inferred from experiment

DNA polymerase activity (molecular function, GO:0034061)
- polA (DNA polymerase I, thermostable): enables, EXP PMID:8508785

L-lactate dehydrogenase (NAD+) activity (molecular function, GO:0004459)
- ldh (L-lactate dehydrogenase): enables, EXP PMID:3377774; enables, EXP PMID:25258319

Organism: Thermus caldophilus
